Set: GOBP_RENAL_SODIUM_ION_TRANSPORT
Species: Mus musculus
Database: MSigDB 2026.2.Mm, GO biological process
Description: renal sodium ion transport
Exact source: GO:0003096

Members (21):
Kcnq1 Wnk4 Prkca Slc12a1 Slc12a3 Wnk3 Ednrb Umod Agt Stk39 Nherf1 Maged2 Cul3 Oxsr1 Edn1 Ednra Atp6v1b1 Klhl3 Ppp3ca Kcnj1 Guca2b
